# Charcot-Marie-Tooth disease axonal type 2V

Organism: Caenorhabditis elegans
Source: Alliance of Genome Resources disease annotations
Evidence codes: IEA electronic annotation

A Charcot-Marie-Tooth disease type 2 that has material basis in heterozygous mutation in the NAGLU gene on chromosome 17q21.

Associated genes (1):
- K09E4.4 (Alpha-N-acetylglucosaminidase): implicated via orthology, IEA based on NAGLU (Hsa)

Identifier: DOID:0110178
Synonyms: autosomal dominant Charcot-Marie-Tooth disease type 2V; CHARCOT-MARIE-TOOTH DISEASE, AXONAL, AUTOSOMAL DOMINANT, TYPE 2V; Charcot-Marie-Tooth disease type 2V; Charcot-Marie-Tooth neuropathy, type 2V; CMT2V
Parent terms: is a Charcot-Marie-Tooth disease type 2; is a autosomal dominant disease
